Relations of Homo sapiens RPS4X in MSigDB transcription factor motif sets, through Pathway Commons

RPS4X has its expression controlled by ESRRA; SP1; ZIC3.